Organism: Homo sapiens
Source: Enrichr library Rummagene signatures
Set type: gene sets mined from supplementary tables of open-access papers
Resource: https://rummagene.com/

Labelled up (108):
- VRK1 (VRK serine/threonine kinase 1)
- KCTD11 (potassium channel tetramerization domain containing 11)
- BCL2L13 (BCL2 like 13)
- SNRNP70 (small nuclear ribonucleoprotein U1 subunit 70)
- MKI67 (marker of proliferation Ki-67)
- CENPM (centromere protein M)
- GBGT1 (globoside alpha-1,3-N-acetylgalactosaminyltransferase 1 (FORS blood group))
- ALKBH7 (alkB homolog 7, RNA demethylase)
- CYBA (cytochrome b-245 alpha chain)
- RANBP1 (RAN binding protein 1)
- H1-10 (H1.10 linker histone)
- SMG5 (SMG5 nonsense mediated mRNA decay factor)
- TLN1 (talin 1)
- NDUFB10 (NADH:ubiquinone oxidoreductase subunit B10)
- UCK2 (uridine-cytidine kinase 2)
- FLNA (filamin A)
- TKT (transketolase)
- TPPP3 (tubulin polymerization promoting protein family member 3)
- SLC39A3 (solute carrier family 39 member 3)
- OGFOD3 (2-oxoglutarate and iron dependent oxygenase domain containing 3)
- MRPL23 (mitochondrial ribosomal protein L23)
- PDZD11 (PDZ domain containing 11)
- TCF19 (transcription factor 19)
- CCDC61 (coiled-coil domain containing 61)
- NTHL1 (nth like DNA glycosylase 1)
- PYGO2 (pygopus family PHD finger 2)
- RHOT2 (ras homolog family member T2)
- SYNCRIP (synaptotagmin binding cytoplasmic RNA interacting protein)
- NUSAP1 (nucleolar and spindle associated protein 1)
- DNLZ (DNL-type zinc finger)
- LMAN2 (lectin, mannose binding 2)
- ALAD (aminolevulinate dehydratase)
- KIF4A (kinesin family member 4A)
- ZNF628 (zinc finger protein 628)
- CLIC3 (CLIC family member 3)
- TRPM2 (transient receptor potential cation channel subfamily M member 2)
- PGP (phosphoglycolate phosphatase)
- ZDHHC24 (zDHHC palmitoyltransferase 24)
- HDHD5 (haloacid dehalogenase like hydrolase domain containing 5)
- FKBP11 (FKBP prolyl isomerase 11)
- MCM6 (minichromosome maintenance complex component 6)
- PLK1 (polo like kinase 1)
- INO80B (INO80 complex subunit B)
- CUEDC2 (CUE domain containing 2)
- PAK2 (p21 (RAC1) activated kinase 2)
- ST6GALNAC4 (ST6 N-acetylgalactosaminide alpha-2,6-sialyltransferase 4)
- SNX5 (sorting nexin 5)
- CCNE1 (cyclin E1)
- CRB3 (crumbs cell polarity complex component 3)
- SCAND1 (SCAN domain containing 1)
- DUOX1 (dual oxidase 1)
- ARHGDIA (Rho GDP dissociation inhibitor alpha)
- GRSF1 (G-rich RNA sequence binding factor 1)
- TPM3 (tropomyosin 3)
- PBDC1 (polysaccharide biosynthesis domain containing 1)
- CARM1 (coactivator associated arginine methyltransferase 1)
- THAP7 (THAP domain containing 7)
- CCDC102A (coiled-coil domain containing 102A)
- GNB5 (G protein subunit beta 5)
- BUD13 (BUD13 spliceosome associated protein)
- OAS3 (2'-5'-oligoadenylate synthetase 3)
- YIPF2 (Yip1 domain family member 2)
- LRR1 (leucine rich repeat protein 1)
- TNNI2 (troponin I2, fast skeletal type)
- DEF6 (DEF6 guanine nucleotide exchange factor)
- KIF4B (kinesin family member 4B)
- JAG2 (jagged canonical Notch ligand 2)
- CWF19L1 (CWF19 like cell cycle control factor 1)
- GPS1 (G protein pathway suppressor 1)
- ANTXR1 (ANTXR cell adhesion molecule 1)
- CCDC24 (coiled-coil domain containing 24)
- PDE4DIP (phosphodiesterase 4D interacting protein)
- POLE (DNA polymerase epsilon, catalytic subunit)
- SPATC1L (spermatogenesis and centriole associated 1 like)
- GMDS (GDP-mannose 4,6-dehydratase)
- SYS1 (SYS1 golgi trafficking protein)
- CAVIN3 (caveolae associated protein 3)
- EIF3F (eukaryotic translation initiation factor 3 subunit F)
- NECTIN2 (nectin cell adhesion molecule 2)
- RPL23A (ribosomal protein L23a)
- PPP2R5D (protein phosphatase 2 regulatory subunit B'delta)
- CTC1 (CST telomere replication complex component 1)
- JUND (JunD proto-oncogene, AP-1 transcription factor subunit)
- HEMK1 (HemK methyltransferase 1, mitochondrial release factors N(5)-glutamine)
- HMGXB3 (HMG-box containing 3)
- CHST7 (carbohydrate sulfotransferase 7)
- DCTPP1 (dCTP pyrophosphatase 1)
- STARD10 (StAR related lipid transfer domain containing 10)
- TEX264 (testis expressed 264, ER-phagy receptor)
- FBXO7 (F-box protein 7)
- SMARCD2 (SWI/SNF related BAF chromatin remodeling complex subunit D2)
- EML3 (EMAP like 3)
- TINAGL1 (tubulointerstitial nephritis antigen like 1)
- MYADM (myeloid associated differentiation marker)
- STAT5B (signal transducer and activator of transcription 5B)
- PLEKHG3 (pleckstrin homology and RhoGEF domain containing G3)
- ATN1 (atrophin 1)
- MACO1 (macoilin 1)
- RNASEH2A (ribonuclease H2 subunit A)
- RUNDC1 (RUN domain containing 1)
- MCM2 (minichromosome maintenance complex component 2)
- LAGE3 (L antigen family member 3)
- PA2G4 (proliferation-associated 2G4)
- HACL2 (2-hydroxyacyl-CoA lyase 2)
- CXCL14 (C-X-C motif chemokine ligand 14)
- SRSF3 (serine and arginine rich splicing factor 3)
- TIGD5 (tigger transposable element derived 5)
- NOP58 (NOP58 ribonucleoprotein)

Gene list: PMC3307061-onc2011301x21.xls-gene sets-Raouf Bip Vs DifBa Up
Study: PMC3307061
